# negative regulation of G1/S transition of mitotic cell cycle by negative regulation of transcription from RNA polymerase II promoter (GO:1900477)

Organism: Homo sapiens
Source: miEAA, GO Annotations indirect mature

microRNAs (176):
hsa-miR-103a-3p, hsa-miR-106a-5p, hsa-miR-106b-5p, hsa-miR-107, hsa-miR-10a-5p, hsa-miR-1207-5p, hsa-miR-1237-5p, hsa-miR-1249-5p, hsa-miR-1262, hsa-miR-1299, hsa-miR-130a-3p, hsa-miR-130b-3p, hsa-miR-1321, hsa-miR-148b-5p, hsa-miR-17-5p, hsa-miR-1827, hsa-miR-1910-3p, hsa-miR-1913, hsa-miR-19a-3p, hsa-miR-19b-3p, hsa-miR-20a-5p, hsa-miR-20b-5p, hsa-miR-210-5p, hsa-miR-212-5p, hsa-miR-2467-3p,
hsa-miR-26b-5p, hsa-miR-29b-2-5p, hsa-miR-301a-3p, hsa-miR-301b-3p, hsa-miR-30a-5p, hsa-miR-30b-5p, hsa-miR-30c-5p, hsa-miR-30d-5p, hsa-miR-30e-5p, hsa-miR-3126-5p, hsa-miR-3148, hsa-miR-3151-5p, hsa-miR-3153, hsa-miR-3160-5p, hsa-miR-3173-3p, hsa-miR-3179, hsa-miR-3189-3p, hsa-miR-3202, hsa-miR-324-3p, hsa-miR-329-3p, hsa-miR-3609, hsa-miR-362-3p, hsa-miR-3662, hsa-miR-3666, hsa-miR-3919,
hsa-miR-3944-5p, hsa-miR-423-3p, hsa-miR-4257, hsa-miR-4270, hsa-miR-4295, hsa-miR-4436b-3p, hsa-miR-4441, hsa-miR-4447, hsa-miR-4455, hsa-miR-4472, hsa-miR-4476, hsa-miR-4488, hsa-miR-450a-1-3p, hsa-miR-4524b-3p, hsa-miR-4536-3p, hsa-miR-454-3p, hsa-miR-4632-5p, hsa-miR-4636, hsa-miR-4639-5p, hsa-miR-4668-5p, hsa-miR-4697-5p, hsa-miR-4701-3p, hsa-miR-4717-3p, hsa-miR-4739, hsa-miR-4747-5p,
hsa-miR-4749-3p, hsa-miR-4756-5p, hsa-miR-4763-3p, hsa-miR-4779, hsa-miR-4782-5p, hsa-miR-4796-3p, hsa-miR-486-3p, hsa-miR-491-5p, hsa-miR-502-5p, hsa-miR-516b-5p, hsa-miR-517a-3p, hsa-miR-517b-3p, hsa-miR-517c-3p, hsa-miR-518a-5p, hsa-miR-5196-5p, hsa-miR-519a-3p, hsa-miR-519b-3p, hsa-miR-519c-3p, hsa-miR-519d-3p, hsa-miR-526b-3p, hsa-miR-527, hsa-miR-548a-5p, hsa-miR-548ab, hsa-miR-548ad-5p, hsa-miR-548ae-5p,
hsa-miR-548ah-5p, hsa-miR-548ak, hsa-miR-548am-5p, hsa-miR-548ap-5p, hsa-miR-548aq-5p, hsa-miR-548ar-5p, hsa-miR-548as-5p, hsa-miR-548at-5p, hsa-miR-548au-5p, hsa-miR-548av-5p, hsa-miR-548ay-5p, hsa-miR-548b-5p, hsa-miR-548bb-5p, hsa-miR-548c-5p, hsa-miR-548d-5p, hsa-miR-548h-5p, hsa-miR-548i, hsa-miR-548j-5p, hsa-miR-548k, hsa-miR-548l, hsa-miR-548o-5p, hsa-miR-548w, hsa-miR-548y, hsa-miR-552-3p, hsa-miR-5589-3p,
hsa-miR-559, hsa-miR-5706, hsa-miR-603, hsa-miR-6077, hsa-miR-6081, hsa-miR-609, hsa-miR-6165, hsa-miR-643, hsa-miR-6511a-5p, hsa-miR-6515-5p, hsa-miR-658, hsa-miR-6721-5p, hsa-miR-6733-5p, hsa-miR-6735-5p, hsa-miR-6736-5p, hsa-miR-6739-5p, hsa-miR-6741-5p, hsa-miR-6742-5p, hsa-miR-6749-3p, hsa-miR-6754-5p, hsa-miR-6768-5p, hsa-miR-6772-5p, hsa-miR-6796-5p, hsa-miR-6797-5p, hsa-miR-6801-3p,
hsa-miR-6810-3p, hsa-miR-6825-5p, hsa-miR-6846-5p, hsa-miR-6848-5p, hsa-miR-6874-3p, hsa-miR-6875-5p, hsa-miR-6876-5p, hsa-miR-6879-5p, hsa-miR-6880-5p, hsa-miR-6891-5p, hsa-miR-7106-3p, hsa-miR-7106-5p, hsa-miR-766-5p, hsa-miR-7843-5p, hsa-miR-7845-5p, hsa-miR-7846-3p, hsa-miR-7854-3p, hsa-miR-8054, hsa-miR-8064, hsa-miR-8080, hsa-miR-8485, hsa-miR-873-5p, hsa-miR-92a-3p, hsa-miR-92b-3p, hsa-miR-93-5p,
hsa-miR-9500
